embryonic cleavage
Sus scrofa, Gene Ontology annotations

The first few specialized divisions of an activated animal egg.

Identifier: GO:0040016
Parent terms: is a cell division; part of embryo development
Aspect: biological process
Evidence codes: IEA electronic annotation; IMP mutant phenotype

Genes annotated directly (3):
- RHOA (ras homolog family member A): involved in, IMP PMID:25485583
- CUL3 (cullin 3): involved in, IEA
- PADI6 (peptidyl arginine deiminase 6): involved in, IEA
